Gene list: Tick-borne encephalitis
Species: Homo sapiens
Database: Enrichr library Rare Diseases AutoRIF ARCHS4 Predictions
Set type: genes associated with a disease
Resource: https://amp.pharm.mssm.edu/geneshot/

Genes (200):
TAP1, NCF2, CTSZ, VASP, IRF5, TNFRSF1B, CD40, LILRB4, HAPLN3, SQOR, OGFR, STK40, CEBPB, NEURL3, GPR132, AP5B1, ELF4, ITGAX, GBP2, IL1RN, BATF2, ADORA2A, EHD1, RIPK1, NFKBIE,
PPP1R18, CMPK2, PI4K2B, ARID5A, CD4, CMTR1, CCR1, OAS1, MGAT1, SRC, TLR2, SECTM1, IRF9, IFIT2, CYTH1, RPS6KA1, RHOG, MMP19, RNF19B, CHMP4B, ANXA11, PILRA, MX2, CD68, EPSTI1,
ADPRH, PLAUR, PARP12, LCP2, TGFB1, LYN, OSCAR, DTX3L, PML, NCF1C, RELB, TOM1, MAPKAPK2, CXCL11, IRF7, SLC43A2, RAB35, THEMIS2, TYMP, STAT6, MVP, PTPN1, GAK, ACOD1, MYO9B,
CCRL2, MAN2B1, CD274, LITAF, IL27, NLRC5, SOCS3, TNF, NINJ1, PARP14, DUSP5, SPHK1, CYBA, PFKFB3, SLC2A6, OAS2, SLAMF7, LILRB2, LACTB, STX11, STAT5A, AQP9, SBNO2, MSC, NUCB1,
LILRB1, CSK, HLA-E, EMILIN2, HCLS1, DHX58, TNFAIP8, HELZ2, SIGLEC9, IFNGR2, RSAD2, LILRB3, ZC3H12A, RASSF5, IL4R, NFKB2, TNFSF10, HLA-A, PIK3AP1, GPR84, TICAM1, MX1, ARHGAP27, SHFL, SPI1,
SH3BP1, HCK, IFI35, IRAK2, CASP5, NCF1, GRN, SLAMF1, PLEKHO1, HLA-B, PIK3R5, EFHD2, ABCD1, PIM3, PARP10, TRAF1, IRF1, SIGLEC1, NFKB1, CYTH4, FCGRT, FMNL1, TMEM127, FLVCR2, NADK,
CCR5, UNC93B1, SMAP2, OASL, CD53, MYO1G, APOL2, GRINA, IL15RA, STXBP2, BCL3, EHBP1L1, NOD2, AMPD3, LGALS9, GBP1, LAPTM5, GRAMD1A, MOB3C, APOL3, ZNFX1, MYD88, N4BP1, ACSL1, PRKCD,
TNFAIP2, RAPGEF1, ADAM8, IFIH1, ICAM1, APOL6, IFIT3, ARAP1, OAS3, SLC15A3, PLEKHO2, ISG20, TRIM25, SOD2, SAMD9, TCIRG1, ISY1-RAB43, TNFRSF14, LAP3, GMIP, SOCS1, ELL, STAT1, IL10RA, TNIP1
